# PD229585

Organism: Homo sapiens
Source: Probes & Drugs

Targets (6):
- ALDH1A1 (aldehyde dehydrogenase 1 family member A1): biochemical pActivity 4.4
- CYP1A2 (cytochrome P450 family 1 subfamily A member 2): biochemical pActivity 5.1
- CYP2C19 (cytochrome P450 family 2 subfamily C member 19): biochemical pActivity 5.8
- CYP2C9 (cytochrome P450 family 2 subfamily C member 9): biochemical pActivity 5.4
- CYP3A4 (cytochrome P450 family 3 subfamily A member 4): biochemical pActivity 5.2
- IMPA1 (inositol monophosphatase 1): biochemical pActivity 7.0
